mir-465
Mus musculus, miEAA, miRBase Family precursor

microRNAs (6):
- mmu-mir-465a
- mmu-mir-465c-1
- mmu-mir-465d
- mmu-mir-465c-2
- mmu-mir-465b-2
- mmu-mir-465b-1
